Organism: Homo sapiens
Source: Enrichr library Jensen DISEASES
Set type: genes associated with a disease
Resource: http://diseases.jensenlab.org/

Genes (69):
ABCB7 AFG3L2 AFP AMPH ANO10 APTX ARHGAP26 ATCAY ATM ATP1A3 ATP2B3 ATP8A2 ATXN1 ATXN10 ATXN3 ATXN7 CA8 CACNA1A CACNA2D2 CACNG2 CARF CNTNAP2 COQ2 COQ8A DARS2
DNER DPYSL5 FXN GAD2 GBA2 GRID2 GRM1 HOMER3 ITPR1 KCNA1 KCNC3 KCND3 KIF1C L2HGDH MT-TK NOP56 NPC1 NPC2 PDYN PLEKHG4 POLG PPP2R2B PRKCG SACS SETX
SH2D1B SIL1 SNX14 SPG7 SPTBN2 SRD5A3 SYNE1 TBP TGM6 THG1L TK2 TMEM240 TTBK2 TTC19 TTPA TWNK WDR81 ZFYVE26 ZNF592

Set: Cerebellar ataxia
